Phenotype: cell corpse number variant
Species: Caenorhabditis elegans
Database: WormBase phenotype annotations
Description: Animals exhibit differences in the number of cell corpses compared to controls at the same developmental life stage.
Identifier: WBPhenotype:0000590
Parent terms: is a apoptosis variant
Child terms with annotated genes: accumulated cell corpses (309); cell corpse number decreased (36)
Further genes annotated only to more specific terms: 325

Genes whose perturbation gives this phenotype (12):
- mpk-1 (Mitogen-activated protein kinase mpk-1): (allele) WBPaper00028561
- cep-1 (Transcription factor cep-1): (allele) WBPaper00028561
- rad-51 (DNA repair protein RAD51 homolog): (RNAi) WBPaper00003984
- ced-4 (Cell death protein 4): (allele) WBPaper00028561
- C49A1.11 (ncRNA): (allele) WBPaper00026796
- ced-9 (Apoptosis regulator ced-9): (allele) WBPaper00028561; (RNAi) WBPaper00044006
- ced-6 (Cell death protein 6): (RNAi) WBPaper00038317
- eya-1 (Protein phosphatase eya-1): (allele) WBPaper00026796
- srgp-1 (Rho-GAP domain-containing protein): (RNAi) WBPaper00037900
- mtm-1 (Phosphatidylinositol-3,5-bisphosphate 3-phosphatase mtm-1): (RNAi) WBPaper00038317
- ced-3 (Cell death protein 3 subunit p17): (allele) WBPaper00028561
- ttr-52 (Transthyretin-like protein 52): (allele) WBPaper00041205
